Organism: Homo sapiens
Source: Harmonizome dataset HMDB Metabolites of Enzymes
Set type: metabolite
Association: protein-metabolite associations by manual literature curation
Measurement: association by literature curation

Genes (34):
- APOA1 (apolipoprotein A1)
- APOA4 (apolipoprotein A4)
- APOA5 (apolipoprotein A5)
- APOB (apolipoprotein B)
- APOC3 (apolipoprotein C3)
- APOE (apolipoprotein E)
- CD36 (CD36 molecule (CD36 blood group))
- CEL (carboxyl ester lipase)
- CES1 (carboxylesterase 1)
- CETP (cholesteryl ester transfer protein)
- CPT1A (carnitine palmitoyltransferase 1A)
- CPT1B (carnitine palmitoyltransferase 1B)
- CPT2 (carnitine palmitoyltransferase 2)
- DGAT1 (diacylglycerol O-acyltransferase 1)
- DGAT2 (diacylglycerol O-acyltransferase 2)
- LIPA (lipase A, lysosomal acid type)
- LIPC (lipase C, hepatic type)
- LIPE (lipase E, hormone sensitive type)
- LIPF (lipase F, gastric type)
- LIPG (lipase G, endothelial type)
- LPL (lipoprotein lipase)
- MGLL (monoglyceride lipase)
- MOGAT1 (monoacylglycerol O-acyltransferase 1)
- MOGAT2 (monoacylglycerol O-acyltransferase 2)
- MOGAT3 (monoacylglycerol O-acyltransferase 3)
- MTTP (microsomal triglyceride transfer protein)
- P4HB (prolyl 4-hydroxylase subunit beta)
- PLB1 (phospholipase B1)
- PNLIP (pancreatic lipase)
- PNLIPRP1 (pancreatic lipase related protein 1)
- PNLIPRP2 (pancreatic lipase related protein 2 (gene/pseudogene))
- PNPLA3 (patatin like domain 3, 1-acylglycerol-3-phosphate O-acyltransferase)
- PNPLA4 (patatin like domain 4, phospholipase and triacylglycerol lipase)
- SLC27A1 (solute carrier family 27 member 1)

Gene set: TG(20:3n6/o-18:0/20:4(5Z,8Z,11Z,14Z))
Link: http://www.hmdb.ca/metabolites/HMDB54002
